Kinase: ATR (ATR checkpoint kinase)
Organism: Homo sapiens
Source: KEA3, HIPPIE library
Content: binding partners from HIPPIE

Interacting proteins (125):
NUDCD1, ATR, PDGFRB, LYPD3, PA2G4, GYPA, E4F1, FANCI, CDKN2C, SNIP1, RPA2, CHUK, DCLRE1C, TELO2, CDC5L, HDAC2, DCAF1, MRE11, TREX1, UPF1, WRN, MCM2, TOPBP1, AP2A2, XRCC5,
NBN, CINP, HSPA4, POLD1, AIRE, E2F1, CHEK1, ATM, MCM7, MSH2, AP1B1, PML, HDAC1, PTS, EGFR, VSIG2, CEP164, SCN3B, RAD9A, SCN2B, BRCA2, FLT1, VASN, CLSPN, GYPB,
MCPH1, MTA2, ARHGEF5, TNFSF8, NCOA2, PVR, ALDH3A2, OPRM1, HELQ, RAD1, EEF1E1, POLN, BRCA1, CLTC, LIG4, USP20, CA14, TNFRSF1A, XPC, CHD4, HSP90AA1, CDK9, SMC1A, CD274, NOSIP,
CREB1, ABL1, VSIG1, NT5E, UHRF2, AP3B1, FAM133B, HTR6, RPA3, CHEK2, HUS1, CLK2, TP53BP1, ARRB1, BLM, RAD17, PIK3CA, FANCD2, IKBKG, RHEB, BSG, MTMR4, ETV1, CCNB2, RPA1,
MTA1, TP53, XPA, RASSF1, SOCS1, MDM2, SNW1, FANCA, TTI1, PPP2R2A, FAAP24, CDC6, H2AX, MSH6, ARHGEF1, PABPC1P2, AATF, KDR, MKI67, DTL, ATRIP, PLEC, EP300, PMS1, PPP2R3A
